Disease: oocyte/zygote/embryo maturation arrest 23
Species: Homo sapiens
Database: Rat Genome Database disease ontology annotations
Description: An oocyte/zygote/embryo maturation arrest that is characterized by female infertility due to developmental arrest. Oocytes can be fertilized, but maturation fails at the oocyte, zygote, or embryo stage and that has material basis in heterozygous or homozygous mutation in the TUBA4A gene  on chromosome 2q35.
Identifier: DOID:0061325
Synonyms: OZEMA23
Parent terms: is a autosomal dominant disease; is a autosomal recessive disease; is a oocyte/zygote/embryo maturation arrest; is a Female Infertility
Evidence codes: IAGP association of genotype and phenotype

Genes annotated directly (1):
- TUBA4A (tubulin alpha 4a): IAGP from ClinVar; IAGP from OMIM
